# Aplasia of the 5th finger

Organism: Homo sapiens
Source: Human Phenotype Ontology gene annotations

Absent 5th (little) finger.

Genes with this phenotype in their diseases (1):
- TBX3 (T-box transcription factor 3): ulnar-mammary syndrome (OMIM:181450, 1/3)

Further genes annotated to more specific terms (5):
MAU2, GJA1, HOXA13, IFT140, ATP6V1B2

Identifier: HP:0009238
Synonyms: Absent little finger; Absent pinkie finger; Absent pinky finger
Parent terms: is a Aplasia/Hypoplasia of the 5th finger; is a Finger aplasia
Child terms with annotated genes: Absent middle phalanx of 5th finger (3); Aplasia of the distal phalanx of the 5th finger (2)
